Organism: Homo sapiens
Source: miEAA, GO Annotations indirect mature

microRNAs (339):
hsa-miR-548l, hsa-miR-5698, hsa-miR-4437, hsa-miR-4668-5p, hsa-miR-588, hsa-miR-125b-5p, hsa-miR-6854-5p, hsa-miR-877-5p, hsa-miR-4768-3p, hsa-miR-6841-5p, hsa-miR-548ac, hsa-miR-6134, hsa-miR-548x-5p, hsa-miR-4700-5p, hsa-miR-3666, hsa-miR-483-5p, hsa-miR-7109-5p, hsa-miR-186-5p, hsa-miR-595, hsa-miR-6763-5p, hsa-miR-6072, hsa-miR-130a-3p, hsa-miR-4654, hsa-miR-92b-3p, hsa-miR-4291,
hsa-miR-7106-5p, hsa-miR-6893-5p, hsa-miR-4428, hsa-miR-520d-5p, hsa-miR-6722-3p, hsa-miR-134-5p, hsa-miR-6825-5p, hsa-miR-1257, hsa-miR-6808-5p, hsa-miR-214-3p, hsa-miR-329-3p, hsa-miR-362-3p, hsa-miR-3912-3p, hsa-miR-4471, hsa-miR-4330, hsa-miR-4756-3p, hsa-miR-3157-5p, hsa-miR-6885-5p, hsa-miR-7854-3p, hsa-miR-3680-3p, hsa-miR-548aw, hsa-miR-302f, hsa-miR-539-5p, hsa-miR-519b-3p, hsa-miR-5693,
hsa-miR-4524a-5p, hsa-miR-30c-5p, hsa-miR-4295, hsa-miR-765, hsa-miR-6815-5p, hsa-miR-4669, hsa-miR-8069, hsa-miR-361-5p, hsa-miR-320b, hsa-miR-130b-5p, hsa-miR-6891-3p, hsa-miR-676-5p, hsa-miR-939-5p, hsa-miR-324-5p, hsa-miR-26b-5p, hsa-miR-557, hsa-miR-1297, hsa-miR-548ad-3p, hsa-miR-548s, hsa-miR-10a-5p, hsa-miR-513a-5p, hsa-miR-548aj-5p, hsa-miR-301b-3p, hsa-miR-363-3p, hsa-miR-4465,
hsa-miR-493-3p, hsa-miR-4770, hsa-miR-6733-5p, hsa-miR-30a-3p, hsa-miR-182-5p, hsa-miR-5580-3p, hsa-miR-1292-5p, hsa-miR-16-5p, hsa-miR-450b-5p, hsa-miR-19a-3p, hsa-miR-497-5p, hsa-miR-205-3p, hsa-miR-6835-5p, hsa-miR-4701-5p, hsa-miR-15a-5p, hsa-let-7b-5p, hsa-miR-4769-5p, hsa-miR-503-5p, hsa-miR-1298-5p, hsa-miR-367-3p, hsa-miR-193b-5p, hsa-miR-4686, hsa-miR-1238-5p, hsa-miR-4758-5p, hsa-miR-877-3p,
hsa-miR-181b-5p, hsa-miR-658, hsa-miR-1321, hsa-miR-5589-5p, hsa-miR-583, hsa-miR-548e-5p, hsa-miR-6165, hsa-miR-7158-3p, hsa-miR-27a-3p, hsa-miR-150-5p, hsa-miR-4667-5p, hsa-miR-3619-5p, hsa-miR-593-5p, hsa-miR-1301-3p, hsa-miR-5000-5p, hsa-miR-8059, hsa-miR-3152-5p, hsa-miR-4723-5p, hsa-miR-7111-5p, hsa-miR-19b-3p, hsa-miR-1305, hsa-miR-4264, hsa-miR-9-5p, hsa-miR-4514, hsa-miR-6891-5p,
hsa-miR-548bb-3p, hsa-miR-106b-5p, hsa-miR-6851-5p, hsa-miR-548aa, hsa-miR-4722-5p, hsa-miR-423-5p, hsa-miR-222-5p, hsa-miR-4648, hsa-miR-20b-5p, hsa-miR-548ah-3p, hsa-miR-194-5p, hsa-miR-5093, hsa-miR-424-5p, hsa-miR-574-3p, hsa-miR-6856-3p, hsa-miR-429, hsa-miR-4649-3p, hsa-miR-374a-5p, hsa-miR-548f-5p, hsa-miR-4789-3p, hsa-miR-1296-3p, hsa-miR-873-5p, hsa-miR-548aj-3p, hsa-miR-1909-3p, hsa-miR-519a-3p,
hsa-miR-922, hsa-miR-484, hsa-miR-3173-3p, hsa-miR-1233-5p, hsa-miR-6783-5p, hsa-miR-25-5p, hsa-miR-10b-5p, hsa-miR-106a-3p, hsa-miR-328-5p, hsa-miR-4755-3p, hsa-miR-6867-5p, hsa-miR-499b-3p, hsa-miR-5589-3p, hsa-miR-3688-5p, hsa-miR-200c-3p, hsa-miR-3934-5p, hsa-miR-155-5p, hsa-miR-545-5p, hsa-miR-6715b-5p, hsa-miR-6836-3p, hsa-miR-3659, hsa-miR-200a-3p, hsa-miR-4796-3p, hsa-miR-6132, hsa-miR-3150a-3p,
hsa-miR-2278, hsa-miR-524-5p, hsa-miR-3140-5p, hsa-miR-4745-5p, hsa-miR-3689d, hsa-miR-2355-5p, hsa-miR-617, hsa-miR-4731-5p, hsa-miR-4301, hsa-miR-4470, hsa-miR-451b, hsa-miR-4447, hsa-miR-5088-5p, hsa-miR-4472, hsa-miR-3925-5p, hsa-miR-3662, hsa-miR-2115-3p, hsa-miR-191-5p, hsa-miR-4435, hsa-miR-34a-5p, hsa-miR-6838-5p, hsa-miR-4523, hsa-miR-4742-5p, hsa-miR-4269, hsa-miR-548av-3p,
hsa-miR-4738-3p, hsa-miR-6895-5p, hsa-miR-1303, hsa-miR-3529-3p, hsa-miR-6504-3p, hsa-miR-139-5p, hsa-miR-3619-3p, hsa-miR-5087, hsa-miR-8064, hsa-miR-181c-3p, hsa-miR-6887-5p, hsa-miR-181d-5p, hsa-miR-93-5p, hsa-miR-646, hsa-miR-615-3p, hsa-miR-140-5p, hsa-miR-4797-3p, hsa-miR-3187-3p, hsa-miR-8485, hsa-miR-6818-5p, hsa-miR-574-5p, hsa-miR-6764-5p, hsa-miR-129-5p, hsa-miR-6795-5p, hsa-miR-181a-5p,
hsa-miR-507, hsa-miR-143-3p, hsa-miR-548d-3p, hsa-miR-8089, hsa-miR-4524b-5p, hsa-miR-130b-3p, hsa-miR-1827, hsa-miR-7-5p, hsa-miR-192-5p, hsa-miR-342-3p, hsa-miR-1286, hsa-miR-548aq-3p, hsa-miR-125a-3p, hsa-miR-5187-3p, hsa-miR-15b-5p, hsa-miR-125a-5p, hsa-miR-7153-5p, hsa-miR-6790-5p, hsa-miR-4481, hsa-miR-454-3p, hsa-miR-940, hsa-miR-1276, hsa-miR-6826-5p, hsa-miR-6865-5p, hsa-miR-1255a,
hsa-miR-548j-3p, hsa-miR-7847-3p, hsa-miR-299-3p, hsa-miR-1178-5p, hsa-miR-25-3p, hsa-miR-555, hsa-miR-1343-5p, hsa-miR-3175, hsa-miR-4433b-3p, hsa-miR-891b, hsa-miR-6740-3p, hsa-miR-1252-3p, hsa-miR-548t-3p, hsa-miR-761, hsa-miR-301a-3p, hsa-miR-4712-3p, hsa-miR-146b-5p, hsa-miR-1915-3p, hsa-miR-24-3p, hsa-miR-548am-3p, hsa-miR-3978, hsa-miR-218-5p, hsa-miR-1976, hsa-miR-3934-3p, hsa-miR-195-5p,
hsa-miR-548o-3p, hsa-miR-21-5p, hsa-miR-374a-3p, hsa-miR-6739-5p, hsa-miR-8075, hsa-miR-548x-3p, hsa-miR-6755-5p, hsa-miR-1203, hsa-miR-590-3p, hsa-miR-6081, hsa-miR-4708-5p, hsa-miR-6505-3p, hsa-miR-17-5p, hsa-miR-764, hsa-miR-1323, hsa-miR-15b-3p, hsa-miR-194-3p, hsa-miR-519c-3p, hsa-miR-7161-3p, hsa-miR-203b-3p, hsa-miR-27b-3p, hsa-miR-548ae-3p, hsa-miR-499a-3p, hsa-miR-1255b-5p, hsa-miR-5680,
hsa-miR-548z, hsa-miR-3184-5p, hsa-miR-5685, hsa-miR-452-3p, hsa-miR-498-5p, hsa-miR-23b-3p, hsa-miR-6835-3p, hsa-miR-1-3p, hsa-miR-548g-5p, hsa-miR-32-5p, hsa-miR-6729-3p, hsa-miR-505-3p, hsa-miR-149-5p, hsa-miR-20a-5p, hsa-miR-92a-3p, hsa-miR-4658, hsa-miR-6885-3p, hsa-miR-200b-3p, hsa-miR-3153, hsa-miR-548ap-3p, hsa-miR-1468-3p, hsa-miR-6836-5p, hsa-miR-1205, hsa-miR-335-5p, hsa-miR-3646,
hsa-miR-6088, hsa-miR-1279, hsa-let-7d-3p, hsa-miR-219b-3p, hsa-miR-6778-5p, hsa-miR-146a-5p, hsa-miR-548h-3p, hsa-miR-4692, hsa-miR-193b-3p, hsa-miR-3919, hsa-miR-4690-3p, hsa-miR-6870-5p, hsa-miR-26a-5p, hsa-miR-519d-3p

microRNA set: regulation of mitochondrion organization (GO:0010821)
